# type 5 melanocortin receptor binding

Organism: Homo sapiens
Source: Gene Ontology annotations
Aspect: molecular function
Evidence codes: IBA biological aspect of ancestor; IDA direct assay; IPI physical interaction

Binding to a type 5 melanocortin receptor.

Genes annotated directly (3):
- MRAP (melanocortin 2 receptor accessory protein): enables, IPI with MC5R PMID:19329486; IBA
- MRAP2 (melanocortin 2 receptor accessory protein 2): enables, IPI with MC5R PMID:19329486; IBA
- POMC (proopiomelanocortin): enables, IDA PMID:8396929

Identifier: GO:0031783
Parent terms: is a melanocortin receptor binding
